# phosphoprotein binding

Organism: Rattus norvegicus
Source: Gene Ontology annotations
Aspect: molecular function
Evidence codes: IDA direct assay; IEA electronic annotation; IPI physical interaction; ISO sequence orthology; ISS sequence or structural similarity

Binding to a phosphorylated protein.

Genes annotated directly (17):
- Arrb1 (arrestin, beta 1): enables, IPI with UniProtKB:O14640 PMID:11742073; IPI with UniProtKB:O14641 PMID:11742073
- Cacnb1 (calcium voltage-gated channel auxiliary subunit beta 1): enables, IPI with RGD:10284 PMID:19840220
- Cacnb2 (calcium voltage-gated channel auxiliary subunit beta 2): enables, IPI with RGD:10284 PMID:19840220
- Cav2 (caveolin 2): enables, IPI with Mapk3 PMID:15781236; IPI with Mapk1 PMID:15781236
- Cd44 (CD44 molecule): enables, IPI with Nf2 PMID:11316791
- Csnk1a1 (casein kinase 1, alpha 1): enables, IDA PMID:8973207
- Grb14 (growth factor receptor bound protein 14): enables, IPI with Insr PMID:9748281
- Grb2 (growth factor receptor bound protein 2): enables, IPI with Ms4a2 PMID:8910399
- Lyn (LYN proto-oncogene, Src family tyrosine kinase): enables, IPI with Ms4a2 PMID:8910399
- Ms4a2 (membrane spanning 4-domains A2): enables, IPI with Plcg1 PMID:8910399; IPI with Grb2 PMID:8910399; IPI with Shc1 PMID:8910399
- Nos1 (nitric oxide synthase 1): enables, IPI with Ctbp1 PMID:11590170
- Pde3b (phosphodiesterase 3B): enables, IDA PMID:16225849
- Pik3r1 (phosphoinositide-3-kinase regulatory subunit 1): enables, IPI with Dab1 PMID:12882964
- Plcg1 (phospholipase C, gamma 1): enables, IPI with Ms4a2 PMID:8910399
- Rraga (Ras-related GTP binding A): enables, ISS; ISO
- Shc1 (SHC adaptor protein 1): enables, IPI with Ms4a2 PMID:8910399
- Thrap3 (thyroid hormone receptor associated protein 3): enables, ISS; ISO

Genes annotated directly: enables, ISO (19):
Aptx, Arr3, Src, Tox3, Bag1, Trpv1, Epb41, Dpys, Dpysl4, Ywhae, Uri1, Pitx2, Prkcsh, Plat, Crmp1, Sfn, Mtor, Men1, Mid2

Genes annotated directly: enables, IEA; ISO (19):
Bbs1 Cbx4 Dpysl3 Fkbp4 Gprin1 Igf2r Lrp11 Mid1 Pafah1b1 Phf6 Pih1d1 Pin1 Rb1 Sag Snca Tbk1 Tbl2 Ubash3b Ywhab

Further genes annotated to more specific terms (51):
- Sirpa (signal-regulatory protein alpha)
- Samsn1 (SAM domain, SH3 domain and nuclear localization signals, 1)
- Shc3 (SHC adaptor protein 3)
- Ptpn3 (protein tyrosine phosphatase, non-receptor type 3)
- Pik3r3 (phosphoinositide-3-kinase regulatory subunit 3)
- Ptpn6 (protein tyrosine phosphatase, non-receptor type 6)
- Acp2 (acid phosphatase 2, lysosomal)
- Pfn1 (profilin 1)
- Scaf8 (SR-related CTD-associated factor 8)
- Mapk3 (mitogen activated protein kinase 3)
- Scaf4 (SR-related CTD-associated factor 4)
- Yes1 (YES proto-oncogene 1, Src family tyrosine kinase)
- Abl1 (ABL proto-oncogene 1, non-receptor tyrosine kinase)
- Cblc (Cbl proto-oncogene C)
- Vav1 (vav guanine nucleotide exchange factor 1)
- Crkl (CRK like proto-oncogene, adaptor protein)
- Ywhaz (tyrosine 3-monooxygenase/tryptophan 5-monooxygenase activation protein, zeta)
- Pik3r2 (phosphoinositide-3-kinase regulatory subunit 2)
- Vav2 (vav guanine nucleotide exchange factor 2)
- Rasa1 (RAS p21 protein activator 1)
- Nck2 (NCK adaptor protein 2)
- Shb (SH2 domain containing adaptor protein B)
- Plcg2 (phospholipase C, gamma 2)
- Irs1 (insulin receptor substrate 1)
- Socs3 (suppressor of cytokine signaling 3)
- Stap1 (signal transducing adaptor family member 1)
- Sla (src-like adaptor)
- Abl2 (ABL proto-oncogene 2, non-receptor tyrosine kinase)
- Zap70 (zeta chain of T cell receptor associated protein kinase 70)
- Syk (spleen associated tyrosine kinase)
- Cblb (Cbl proto-oncogene B)
- Shf (Src homology 2 domain containing F)
- Lck (LCK proto-oncogene, Src family tyrosine kinase)
- Crk (CRK proto-oncogene, adaptor protein)
- Mapk1 (mitogen activated protein kinase 1)
- Ldlrap1 (low density lipoprotein receptor adaptor protein 1)
- Pcif1 (phosphorylated CTD interacting factor 1)
- Nedd4 (NEDD4 E3 ubiquitin protein ligase)
- Bcar3 (BCAR3 adaptor protein, NSP family member)
- Sh3bp2 (SH3-domain binding protein 2)
- Btrc (beta-transducin repeat containing E3 ubiquitin protein ligase)
- Leo1 (LEO1 component of Paf1/RNA polymerase II complex)
- Fbxw7 (F-box and WD repeat domain containing 7)
- Ptpn5 (protein tyrosine phosphatase, non-receptor type 5)
- Hck (HCK proto-oncogene, Src family tyrosine kinase)
- Cbl (Cbl proto-oncogene)
- Ptpn11 (protein tyrosine phosphatase, non-receptor type 11)
- Fgr (FGR proto-oncogene, Src family tyrosine kinase)
- Sh2d3c (SH2 domain containing 3C)
- Rtf1 (Rtf1, Paf1/RNA polymerase II complex component, homolog (S. cerevisiae))
- Shd (src homology 2 domain-containing transforming protein D)

Identifier: GO:0051219
Synonyms: phosphorylated protein binding
Parent terms: is a protein binding
Child terms with annotated genes: protein phosphorylated amino acid binding (59)
